microRNA set: pyrimidine nucleoside metabolic process (GO:0006213)
Species: Homo sapiens
Database: miEAA, GO Annotations indirect mature

microRNAs (50):
hsa-miR-101-3p hsa-miR-122-5p hsa-miR-1257 hsa-miR-142-5p hsa-miR-144-3p hsa-miR-16-5p hsa-miR-30a-5p hsa-miR-3154 hsa-miR-3185 hsa-miR-320a-3p hsa-miR-340-5p hsa-miR-3935 hsa-miR-4501 hsa-miR-4635 hsa-miR-4709-3p hsa-miR-499a-3p hsa-miR-499b-3p hsa-miR-520d-5p hsa-miR-524-5p hsa-miR-548a-5p hsa-miR-548ab hsa-miR-548ad-5p hsa-miR-548ae-5p hsa-miR-548ak hsa-miR-548am-5p
hsa-miR-548ap-5p hsa-miR-548aq-5p hsa-miR-548ar-5p hsa-miR-548as-5p hsa-miR-548au-5p hsa-miR-548av-5p hsa-miR-548ay-5p hsa-miR-548b-5p hsa-miR-548bb-5p hsa-miR-548c-5p hsa-miR-548d-5p hsa-miR-548h-5p hsa-miR-548i hsa-miR-548j-5p hsa-miR-548k hsa-miR-548l hsa-miR-548o-5p hsa-miR-548w hsa-miR-548y hsa-miR-559 hsa-miR-5590-3p hsa-miR-582-5p hsa-miR-6504-3p hsa-miR-8054 hsa-miR-92a-3p
